chemical compound accumulation: absent (glucosylceramide)
Candida albicans SC5314, Candida Genome Database phenotype annotations

Parent terms: is a chemical compound accumulation: absent

Genes whose perturbation gives this phenotype (3):
- SLD1 (Sld1p): null, homozygous diploid, classical genetics, mature glucosylceramide is absent from cellular membranes PMID:20543849
- MTS1 (Mts1p): null, homozygous diploid, classical genetics, mature glucosylceramide is absent from cellular membranes PMID:20543849
- HSX11 (Hsx11p): null, homozygous diploid, classical genetics, mature glucosylceramide is absent from cellular membranes PMID:20543849
